adult t-cell lymphoma cell
Homo sapiens, Harmonizome dataset TISSUES Text-mining Tissue Protein Expression Evidence Scores

A cell of a malignancy of mature T lymphocytes with onset in adulthood, believed to be caused by human T-lymphotropic virus 1 and characterized by circulating pleomorphic malignant lymphocytes, skin lesions, lymphadenopathy, hepatosplenomegaly, hypercalcemia, and lytic bone lesions; its course may be subacute or chronic. (BRENDA Tissue and Enzyme Source Ontology, BTO_0001344)

Set type: tissue
Association: protein-tissue associations from automated text-mining of biomedical literature
Measurement: association by text-mining

Genes (181):
HBZ, IL2RA, IL2, JUND, CD4, BCL3, BIRC5, ATL2, PTHLH, NDUFB1, XIAP, BIRC3, CCND2, NFKBIA, CCL3L1, OAT, HIGD1A, CCDC88C, CD7, TP53, JUNB, CDC23, BCL2L1, BIRC2, ANAPC5,
CDK6, RAB5B, TNFRSF8, FOXP3, IL21R, TARS1, CNTN2, MVP, PTPN13, B4GALNT1, TRIO, MSH3, IL9, CD52, ST8SIA6, IL5, CDKL5, CDK4, HSPA1B, SELL, TIGAR, IL4R, NKAIN2, ST8SIA1, STRBP,
IL1A, FAF1, TRAC, GZMM, NSG2, FOXN2, CCL22, IL2RB, CSF3R, TINF2, CCND1, B2M, CFB, POT1, NFKBIE, IL15, TXN, CD3D, GNPDA1, NDEL1, CADM1, STK25, FAS, CCL3, RGS1,
CD38, IL1B, LORICRIN, TFRC, IL4, HRAS, ITGA4, GBP1, MIR130B, HDAC8, CDC37, TNFSF11, PDLIM7, CDKN2A, NOG, HSP90AA1, ARHGDIB, CHFR, PIAS3, CCNE2, HSPA1A, IL17RB, PPM1D, CTLA4, WNT5A,
LEF1, CDC25C, SELE, RARG, CD44, BATF, PMS1, MIR31, PTPRC, ICAM1, KCNG1, CCNB1, PRAME, MTAP, MDM2, ATN1, CNTLN, CASP3, BAX, CACNA1H, MAP4K5, PGM3, TERT, IFNA1, CCL17,
CCL27, NFKBIB, CDKN2C, PRDM1, SOX4, CAMKK2, CD5, CDC20, MIR223, ABCC2, CREB1, BBC3, ETS1, AKT1, FUT7, MAFB, SLK, TIAM1, HLA-C, EGR3, MSH6, TNFSF8, HDAC9, GPT, FUT3,
HTRA2, IRF2, TCL1A, CD151, CD58, MIR145, STAT6, CDKN2B, TCF7, ITK, TCF7L2, TBK1, LDB3, STAT2, CAV2, RGMA, TGFB2, CSF2, CAV1, FCER2, FUT4, LCK, CAV3, H3-7, H3-3A,
H3-3B, MMP11, ATF3, F10, CASP8, ITGB2
